Organism: Homo sapiens
Source: Enrichr library Rummagene transcription factors
Set type: gene sets mined from supplementary tables of open-access papers
Resource: https://rummagene.com/

Genes (16):
KLF7 KLF4 KLF15 KLF12 KLF13 KLF17 KLF3 KLF6 KLF10 KLF2 KLF8 KLF9 KLF11 KLF14 KLF5 KLF16

Gene list: PMC2975451-1479-7364-4-4-263.pdf-0-KLF1 KLF1
Study: PMC2975451
